GO term: tetrahydrofolylpolyglutamate synthase activity
Species: Candida tropicalis MYA-3404
Database: Gene Ontology annotations
Description: Catalysis of the reaction: ATP + tetrahydrofolyl-(Glu)(n) + L-glutamate = ADP + phosphate + tetrahydrofolyl-(Glu)(n+1).
Identifier: GO:0004326
Synonyms: folylpolyglutamate synthase activity
Parent terms: is a acid-amino acid ligase activity
Aspect: molecular function
Evidence codes: IEA electronic annotation

Genes annotated directly (2):
- CTRG_01591 (tetrahydrofolate synthase): enables, IEA
- CTRG_04865 (dihydrofolate synthase): enables, IEA
